Gene set: PMC8037155 F2
Species: Homo sapiens
Database: Enrichr library PFOCR Pathways 2023
Study: PMC8037155
Set type: genes read from a pathway figure of a published paper
Resource: https://pfocr.wikipathways.org/

Genes (9):
AGRP, FOXO1, GRB2, IRS2, JAK2, MTOR, NPY, POMC, STAT3
